# 5'-flap endonuclease activity

Organism: Schizosaccharomyces pombe
Source: Gene Ontology annotations
Aspect: molecular function
Evidence codes: IBA biological aspect of ancestor; IDA direct assay; IEA electronic annotation; ISO sequence orthology; NAS non-traceable author statement

Catalysis of the cleavage of a 5' flap structure in DNA, but not other DNA structures; processes the 5' ends of Okazaki fragments in lagging strand DNA synthesis.

Genes annotated directly (2):
- rad2 (FEN-1 endonuclease Rad2): enables, IDA PMID:10908351; IDA PMID:9685478; IBA; IEA
- slx1 (structure-specific endonuclease catalytic subunit Slx1): enables, IEA; ISO

Genes annotated directly: enables, IBA (4):
fan1, dna2, exo1, SPOM_SPAC12G12.16C

Complexes and other annotated entities (1):
- slx1-slx4 structure-specific endonuclease complex: enables, NAS PMID:14528010

Identifier: GO:0017108
Synonyms: 5' flap endonuclease activity
Parent terms: is a DNA endonuclease activity, producing 5'-phosphomonoesters; is a flap endonuclease activity
